Disease: infantile onset multisystem autoimmune disease 1
Species: Danio rerio
Database: Alliance of Genome Resources disease annotations
Description: An infantile onset multisystem autoimmune disease characterized by early childhood onset of a spectrum of autoimmune disorders affecting multiple organs that has material basis in heterozygous gain of function mutation in the STAT3 gene on chromosome 17q21.
Identifier: DOID:0061160
Synonyms: ADMIO1; STAT3-related early-onset multisystem autoimmune disease
Parent terms: is a autosomal dominant disease; is a infantile onset multisystem autoimmune disease
Evidence codes: IEA electronic annotation

Associated genes (1):
- stat3 (signal transducer and activator of transcription 3 (acute-phase response factor)): implicated via orthology, IEA based on STAT3 (Hsa)
